Set: Tonsil-L1-CD8 T
Species: Homo sapiens
Database: Enrichr library Azimuth 2023
Set type: marker genes of a cell type
Resource: https://azimuth.hubmapconsortium.org/

Genes (9):
CCL5, CD8A, CXCR6, GPR171, ITGA1, KLRG1, MIAT, PPP2R2B, TRGC2
